Organism: Homo sapiens
Source: Human Phenotype Ontology gene annotations

Genes with this phenotype in their diseases (1):
- CNBP (CCHC-type zinc finger nucleic acid binding protein): myotonic dystrophy type 2 (OMIM:602668)

Phenotype: Iridescent posterior subcapsular cataract
A type of posterior subcapsular cataract characterized by an iridescent color.
Identifier: HP:0007889
Synonyms: Cataracts, posterior, subcapsular, iridescent
Parent terms: is a Posterior subcapsular cataract
